DGIdb Drug Targets 2026
Organism: Homo sapiens
Source: Harmonizome
Sets of proteins targeted by drugs by data aggregation

SLC22A8, GLS (DICLOXACILLIN; A penicillin that has formula C19H17Cl2N3O5S. (Chemical Entities of Biological Interest Ontology, CHEBI_4511))
SSTR5, SSTR2 (BIM 23059)
INHBE, H2AC25, CDC42, GNRHR (GONADORELIN)
KAT6A (EXAMPLE 5 [WO2023245150])
PIK3CA (ANTI-EGFR MONOCLONAL ANTIBODY)
MLNR ([D-BPA5,ILE13]MOTILIN (HUMAN))
DDC, CBS, RGS4, CBX1, VDR, EHMT2 (BENSERAZIDE)
CCL18 (LEVOFLOXACIN; An optically active form of ofloxacin having (S)-configuration; an inhibitor of bacterial topoisomerase IV and DNA gyrase (Chemical Entities of Biological Interest Ontology, CHEBI_63598))
HTR2B, HTR2C, HTR2A (ORG-37684)
MAPK14 (GSK-610677)
CHRNA7 (PNU-282987)
CYP3A4 (2-METHOXY-5 (6)EPOXY-TETRAHYDROCARYOPHYLLENE)
KAT2B (LTK-14)
GCG, CHRM2, CHRM3 (BETHANECHOL CHLORIDE)
SLC28A3 (COMPOUND 16 [PMID: 19097778])
RXFP3 (H3 14S18 STAPLED B-CHAIN)
FPR1 (METHIONINE BENZIMIDAZOLE 6)
ERBB3 (ANTI-ERBB3 MONOCLONAL ANTIBODY CDX-3379)
CCR1, CCR5 (BP-CCL3)
CDK9 (CDK9 INHIBITOR 1-7A-B1)
ERBB3, ERBB2, EGFR (ANTI-EGFR/HER2/HER3 MONOCLONAL ANTIBODY MIXTURE SYM013)
F2RL3 (AYPGKF-NH2)
LHCGR (LH (MENOTROPINS))
PRKCQ (PKCΘ INHIBITOR 14)
F2RL1 (I-287)
PIK3CA, PTEN (TAS-117)
CCKBR (GASTRIN-14)
WEE1, HDAC3, HDAC1, HDAC6 (COMPOUND 23F [ZHANG ET AL., 2025])
SOS1 (COMPOUND 37 [PMID: 36384290])
HGF, FCGR3A (CA19-9 ANTIGEN)
